Organism: Homo sapiens
Source: ChEA3 tissue library, other lower GI
Content: genes co-expressed with the factor in samples of this tissue

Co-expressed genes (300):
NR2C2 KDM3A CTNND1 SP1 PPP4R1 ECPAS PDE8A FOXJ3 KIF13A TRAPPC11 ARFGEF2 UBR2 NCKAP1 CUL3 RCOR1 MKRN1 MTMR4 COPB1 COPB2 ITPRID2 WDR11 USP24 DYRK1A ATG2B RELCH
MAPK1 PARP4 HIPK1 SETD3 PPP4R3A CLCN3 SOS2 HEATR5B FBXO34 MARCHF6 MCMBP ATE1 BIVM-ERCC5 GOLGA5 RAPGEF2 WAC MED14 TRAPPC8 SEC24B CAB39 NBR1 CSDE1 JAK1 CUL4A ELP1
RALGAPB UBE4A ALS2 CTNNB1 NCOA4 KCTD3 SPG11 PICALM ATP11B DDX47 EGLN1 DIP2B BICRAL CNOT1 RMND5A EIF4EBP2 SAP30L PPP2R5C ICE1 TM9SF2 LRPPRC CCDC6 GRSF1 OPA1 OXSR1
KDM3B ADNP KDM6A REPS1 TRIP12 ARFGEF1 POGK RBM33 PPP6R3 MTM1 EIF4G2 CLTC PHKB FBXO38 NCOA2 KIAA0232 CDK13 RHOT1 PUM2 ZBTB5 SETD2 ZC3H11A APPL2 KAT2B MAP2K4
AREL1 RYK CCDC50 RIPK1 TAB2 PDS5A COG3 TMEM131 IPO8 SCAF8 LARP4B MAPK14 DLG1 RAF1 DENND4C TDRD7 EFR3A WWP1 DOP1A GNA13 NUP160 CDK8 EPG5 BTBD1 ABCB10
XPO7 ENTPD4 RAB3GAP2 PANK3 DNAJC13 SCYL2 AP5M1 NPEPPS SOS1 ARHGAP12 NUP98 WDR48 MTUS1 ADAR EIF5 USP38 AGO1 VAPA PSEN1 TPP2 VPS26C PIK3R4 PCF11 AP1G1 DHX32
EFCAB14 SNX2 KDM4C KIDINS220 TENT2 INPP4A NECAP1 HIBADH IARS2 NEK7 CAMK2D ANKMY2 AGFG1 EIF4B AFDN ESYT2 TCF20 UBP1 TOPBP1 KBTBD2 KLHDC2 UBQLN1 PPM1A SERINC1 OSBP
HBP1 RPS6KC1 UBE2J1 TRAPPC10 EXOC2 AFG3L2 NSF RABEP1 CCDC93 SMCHD1 RAB22A DMXL1 ACAD11 ABCD3 BCL2L11 NCBP1 UBR3 LATS1 STAG1 RASA1 ZNF318 PJA2 ACTR3 PDCD6IP CD2AP
CPD ATXN7 KLF3 MTMR1 ARHGEF12 ERBIN GSPT1 SEC24A SMAD4 NUP205 VAPB ARHGEF11 SNX1 PRR14L NUP133 UBE3C FAN1 RARS2 ZBTB40 TSC22D1 ERLIN1 PELI1 MEF2A AMER1 NPTN
PTPRJ MTRR RBM12 MEX3C UBR5 MRTFB RGPD6 UBR1 USO1 SEC24D LRRC8D MTMR10 ANAPC1 KIF5B ABI1 MED23 PAFAH1B1 RAP1A DCAF12 IQGAP1 AGO4 DARS2 ANKIB1 ATL2 STK38
ARHGEF9 AVL9 MED13 UBTD2 AHCTF1 KLHDC10 CEMIP2 ZNF224 KHNYN TNKS2 TRIM44 SESN1 MTOR SLC25A24 NNT MALT1 DCAF1 SACM1L ZNF664 NSUN2 RNF38 DHX9 EIF2A SP3 KLHL12
EPC2 HSPA8 TRANK1 ASAP2 ELF1 HECA YPEL2 ZNF12 CAND1 MCU SLC35D1 BRWD3 RPRD1B PPP3CB SETX CEP192 PAK2 STRN WAPL MARF1 TNKS YES1 LRBA CCNG1 RAB3GAP1

Transcription factor: GPBP1L1 (GC-rich promoter binding protein 1 like 1)
